GTP biosynthetic process
Caenorhabditis elegans, Gene Ontology annotations

The chemical reactions and pathways resulting in the formation of GTP, guanosine triphosphate.

Identifier: GO:0006183
Synonyms: GTP anabolism; GTP biosynthesis; GTP formation; GTP synthesis
Parent terms: is a nucleoside triphosphate biosynthetic process; is a purine ribonucleotide biosynthetic process; is a purine ribonucleoside triphosphate biosynthetic process; is a GTP metabolic process
Aspect: biological process
Evidence codes: IBA biological aspect of ancestor; IEA electronic annotation

Genes annotated directly (2):
- ndk-1 (Nucleoside diphosphate kinase): involved in, IEA
- T22D1.3 (CBS domain-containing protein;Inosine-5'-monophosphate dehydrogenase): involved in, IBA
